retinitis pigmentosa 26
Rattus norvegicus, Rat Genome Database disease ontology annotations

A retinitis pigmentosa that has material basis in mutation in the CERKL gene on chromosome 2q31.

Identifier: DOID:0110368
Synonyms: CERKL-RELATED DISORDER; CERKL-RELATED DISORDERS; RETINITIS PIGMENTOSA TYPE 26; RP26
Parent terms: is a autosomal recessive disease; is a retinitis pigmentosa
Evidence codes: ISO sequence orthology; ISS sequence or structural similarity

Genes annotated directly (1):
- Cerkl (CERK like autophagy regulator): ISO from CTD; ISO from OMIM; ISO from ClinVar PMID:14681825; 1 more
